# vulval precursor cell

Organism: Pristionchus pacificus
Source: WormBase anatomy annotations

cell that has the potential to form structural part of a vulva.

Genes expressed here (1):
- PPA11519: WBPaper00040023

Identifier: WBbt:0007809
Parent terms: is a blast cell
